# prednisolone

Organism: Homo sapiens
Source: DSigDB
Evidence: PubChem bioassay activity

Targets (6):
- ITGA4 (integrin subunit alpha 4)
- AR (androgen receptor): Ratio Potency (uM) 0.029736 uM; Potency 0.0386 uM; Potency 0.0389 uM; Potency 0.0483 uM
- NFE2L2 (NFE2 like bZIP transcription factor 2): Potency 0.058 uM; Potency 0.0731 uM
- IL1B (interleukin 1 beta)
- NR3C1 (nuclear receptor subfamily 3 group C member 1): Potency 0.0219 uM; Ratio Potency (uM) 0.0236202 uM; Ratio Potency (uM) 0.0316727 uM; Ratio Potency (uM) 0.0556323 uM
- CFTR (CF transmembrane conductance regulator)
